glyoxylate and dicarboxylate metabolic pathway
Rattus norvegicus, Rat Genome Database Pathway Ontology annotations

Those metabolic reactions involved in the synthesis, utilization and/or degradation of glyoxylate and dicarboxylate, as depicted in the KEGG diagram.

Identifier: PW:0000063
Parent terms: is a carbohydrate metabolic pathway
Child terms with annotated genes: glyoxalase metabolic pathway (3)
Evidence codes: IEA electronic annotation

Genes annotated directly: IEA from KEGG (16):
Afmid, Pccb, Mmut, Pgp, Mdh1, Mcee, Acat2, Pcca, Mdh2, Acat1, Aco2, Hao1, Cs, Aco1, Glyctk, Hao2

Further genes annotated to more specific terms (3):
- Glo1 (glyoxalase 1)
- Ldhd (lactate dehydrogenase D)
- Hagh (hydroxyacyl glutathione hydrolase)
